# Focal glomerulosclerosis

Organism: Homo sapiens
Source: DisGeNET, all sources
Class: Disease or Syndrome

Score 0.3 or more (36):
- TRPC6 (transient receptor potential cation channel subfamily C member 6)
- INF2 (inverted formin 2)
- AGT (angiotensinogen)
- ACTN4 (actinin alpha 4)
- SERPINE1 (serpin family E member 1)
- NPHS2 (NPHS2 stomatin family member, podocin)
- APOL1 (apolipoprotein L1)
- CD2AP (CD2 associated protein)
- PAX2 (paired box 2)
- CRB2 (crumbs cell polarity complex component 2)
- MYO1E (myosin IE)
- ANLN (anillin, actin binding protein)
- MYH9 (myosin heavy chain 9)
- NPHS1 (NPHS1 adhesion molecule, nephrin)
- SGPL1 (sphingosine-1-phosphate lyase 1)
- SYNPO (synaptopodin)
- TGFB1 (transforming growth factor beta 1)
- EDN1 (endothelin 1)
- COL4A5 (collagen type IV alpha 5 chain)
- CCN2 (cellular communication network factor 2)
- LMNA (lamin A/C)
- LMX1B (LIM homeobox transcription factor 1 beta)
- MPV17 (mitochondrial inner membrane protein MPV17)
- NOS2 (nitric oxide synthase 2)
- ZMPSTE24 (zinc metallopeptidase STE24)
- NXF5 (nuclear RNA export factor 5)
- ARHGAP24 (Rho GTPase activating protein 24)
- ACTA2 (actin alpha 2, smooth muscle)
- COL4A1 (collagen type IV alpha 1 chain)
- E2F3 (E2F transcription factor 3)
- FN1 (fibronectin 1)
- GNAQ (G protein subunit alpha q)
- MYH10 (myosin heavy chain 10)
- PCNA (proliferating cell nuclear antigen)
- SPP1 (secreted phosphoprotein 1)
- HAVCR1 (hepatitis A virus cellular receptor 1)

Score 0.1 to 0.3 (41):
AGTR1, MMP2, MMP9, AGTR2, ANGPT2, CASP9, LIPC, LPL, VLDLR, PIAS1, ACTR3, REN, WT1, PLCE1, SMARCAL1, COQ6, SCARB2, CLCNKB, ITGA3, PTPRO, TBC1D8B, NUP107, COQ8B, ACTB, CLCN5,
COL4A4, ACE, G6PC1, SLC37A4, SLC12A3, NUP93, NUP205, NUP160, SEC61A1, NUP133, IGAN1, VPS33A, NARS2, NUP85, TRIM8, WDR73

Score below 0.1, mostly text-mined (204):
COL4A3, CD44, TNF, VEGFA, ALB, NFE2L2, PODXL, POMC, RAC1, CCL2, TRPC5, TYRP1, TBPL1, APOE, BAX, CAMK4, MS4A1, CD80, CYP11B2, MTOR, HLA-A, IL1A, IL1B, IL10, LAMB2,
PLG, PON1, MAPK1, MAPK3, TLR4, UBD, KRT20, MIR193A, CCR2, SERPINA3, ACACA, ANK3, FASLG, B2M, BAK1, BCL2, BCL2L1, BSG, C3AR1, CALB2, CD9, CD40, CD40LG, CDC42, COL1A1,
COL8A1, COL8A2, KLF6, COX10, CP, CRH, CRK, MAPK14, CSF2, VCAN, CTLA4, DMPK, ECT2, EGF, ENPEP, EPHB2, EYA1, F2RL1, GABPA, GH1, CXCL1, CFH, HLA-DQA1, HMOX1, HP,
HTC2, IL1R1, IL6, IL18, ILK, ITGAE, ITGB1, LAMA5, LAMC2, LCN2, LPA, SMAD7, MMP14, MTHFR, MT-TL1, MUC1, MYH1, NAGLU, RPL10A, NEFH, NOS1, NOTCH1, NPHP1, PKD1, PKD2,
PLA2G1B, PLAU, PLCG1, PPARG, PTPRC, RAP1GAP, RARA, RPL17, S100A4, SCN7A, CCL19, SELP, SLC5A2, SLC12A1, SNRPB, TAGLN, HNF1B, TGFBR2, TIMP1, TLR2, TYRO3, UBA52, KDM6A, VASP, YWHAZ,
PAX8, CXCR4, MANF, AIMP2, CUBN, CASK, NRP2, PDLIM1, MAGI1, KLF4, RPL23, GRAP2, GDF15, RAPGEF5, BMS1, KEAP1, MAFB, PTPRU, YAP1, AHSA1, NES, HPSE, C1QL1, CHP1, MMRN1,
PLA2R1, DDN, SIRT1, MLYCD, RNF19A, POLDIP2, SMPDL3B, IGKV3-7, IL22, DERL2, ATL1, ZDHHC2, WT1-AS, SNX9, NBAS, ADA2, KIRREL1, FBXW7, PLXNA3, PDSS2, TMEM63C, VANGL2, RBPJP4, PDLIM2, HHIP,
TTC21B, ALG13, STRIP1, PLEKHH2, HT, SIRPA, PLB1, CNKSR3, RHOV, SDK1, THSD7A, NPNT, NPHP4, LINC01193, MIR106A, MIR150, MIR155, MIR19B1, MIR200C, MIR30A, MIR34C, HNP1, MIR451A, MIR490, MIR663A,
KTWS, MIR1225, MIR1915, LOC105374325

UMLS: C0017668
